# PBX3 (PBX homeobox 3)

Organism: Homo sapiens
Source: ChEA3 tissue library, circulatory
Content: genes co-expressed with the factor in samples of this tissue

Co-expressed genes (300):
SLC38A6, HNMT, ACYP2, SMIM8, NSUN6, HTRA4, LRRCC1, ZMYM6, SSPN, PIGP, NME7, GEM, NKAPP1, ZNF846, NDUFAF6, CENPC, HIBCH, ZMYM5, EFCAB7, ANKRD10, ALG13, CREG1, CLK1, CEP95, PURA,
RABGAP1L, CCN3, TRMT13, TBC1D32, CCDC82, QTMAN, TEX9, SRSF11, GPNMB, CLK4, SPINK9, ASAH1, CCDC90B, GOLGA8N, POLG2, RP11-705C15.2, ESCO1, LUM, SOD2, FRG1HP, PNPLA8, TBC1D8B, HECTD2, IFT25, NPHP1,
PTPRO, MIA2, FRA10AC1, TPM3P9, CMC2, RNPC3, COX17, NDUFAF7, NUDT9, MGST3, IAH1, ANO1, LONRF1, CDKL3, DNTTIP2, ZNF226, ESR1, FAM228B, TET1, THUMPD1, C1orf162, ADAMTSL3, OTOA, C1QA, LCP2,
COX20, CYP7B1, GPBP1, SREK1, MAGI2, ZSCAN30, ATP8B4, SPEF2, ECM2, GLIPR1L2, PPFIA2, GNAL, POTEC, ASTN2, DYNC2I1, TMEM182, TENT2, NQO2, ARMH4, SWT1, PLXDC2, CNOT4, ZNF471, RASSF4, LUC7L3,
HLA-DOA, HLA-DMB, SDS, OXR1, MAP3K8, TMEM212, DNM3, HDIP1, ARHGEF9, SNRPGP14, PLXNC1, FCGR2B, EFCAB13, DYNLT3, CCDC171, ZNF781, FOLR2, RCOR3, PRDM5, ACTR6, GPR137B, ZNF44, SAV1, CCDC144BP, MOSPD2,
AC093642.5, MMAA, TMEM243, TLR5, MTND5P26, CCNH, KIAA1328, DTWD1, ADAP2, RBM25, C1QC, CCDC102B, SLAMF8, TENT5A, VSTM4, MTND5P2, NCF4, KPNA5, RNF13, FSIP2, CD80, CSRNP3, DGCR5, SLFN12L, CCDC122,
NEMF, GOLGA8J, RSRC2, CMKLR1, RANBP3L, EFHC1, VNN1, EBF1, PARGP1, FRK, ITGB3BP, CYSLTR1, LECT2, FER, NDUFAF5, RNASE6, WBP4, LLPH, PGM5P2, ZNF83, DLG2, SLC28A2, FAM151B, C1QB, NPM1P43,
BBIP1, RP11-465B22.3, GRIA1, HACD4, IL5, ZNF280D, LSM8, KCNK17, MORC4, MTND1P16, WFDC11, CARINH, FSD1L, ZNF577, ORC4, CIBAR1, ZNF559-ZNF177, CYP1B1, MAB21L3, SLC25A36, LYST, SYCP1, SPTLC3, MAPDA, TMEM45A,
IQCF3, ZBTB43, RP11-536C10.3, PDXDC2P, OMD, ODF2L, CCDC144A, NR2C1, SCART1, COL15A1, SULT1C2, CD74, CLHC1, ZNF670-ZNF695, CCDC148, HAAO, MTRFR, OGN, CALHM6, SH3YL1, CCDC169, SGCD, STK3, NPL, C1QTNF7,
EAF2, LARP7, ZNF267, PRSS35, HLF, SH3BGRL, WDPCP, C1QTNF3, RP11-504P24.3, RGPD6, UBE2B, ZNF480, AL356053.1, NCF2, CEP112, ATP10B, LINC00680, ZEB2, BIRC2, BLOC1S6, ZNF10, PSMC1P5, MKNK1, BEND6, SMOC2,
NEDD4, RMDN1, ATP9B, CFAP69, CMSS1, RP11-12A2.1, COL14A1, ANAPC4, XAF1, PTGR2, LRRFIP2, AUH, LMBRD1, ITGA1, ZNF107, PTPN2, REL, HTN3, NSMCE2, CEP85L, GNLY, LEPROT, FBXO15, CD58, MIPOL1,
CREBL2, CYB5R4, NRBF2P3, BAALC, RP11-526A4.1, SEPTIN4, MAGEE2, INTS6L, MICOS10, LILRB4, RUFY3, C1D, ZNF559, TATDN3, INPP4B, SHC4, CTSS, CD300LF, ASPN, ANKRD36B, SYK, CD72, KBTBD3, TPRXL, TCTN1
